neuronal-glial interaction involved in cerebral cortex radial glia guided migration
Sus scrofa, Gene Ontology annotations

The changes in adhesion between neuronal cells and glial cells as a component of the process of cerebral cortex glial-mediated radial cell migration.

Identifier: GO:0021812
Synonyms: neuronal-glial interaction involved in cerebral cortex glial-mediated radial migration
Parent terms: is a cell-cell adhesion; part of cerebral cortex radial glia-guided migration
Aspect: biological process
Evidence codes: IEA electronic annotation

Genes annotated directly (1):
- LAMB1 (laminin subunit beta 1): involved in, IEA
